Organism: Mus musculus
Source: Enrichr library Allen Brain Atlas
Set type: genes expressed above or below the brain average in a brain structure
Resource: http://www.brain-map.org/

Up-regulated or higher (301):
Fgf7, Igdcc3, Kpna3, Cdc25b, Mybpc3, Noazfp, Arx, Cnnm3, Eeig1, Ntsr2, Cdrt4, Zscan29, Mybl1, Brd9, Ankrd17, Cytl1, Rhbg, Tgif2lx1, Cacnb4, Necab1, Cdh20, Vps72, Cbr3, Pcdha1, Ccdc86,
Bpifa2, Rspo2, Dhtkd1, Ube2l6, Zbtb16, Htr1a, Rp9, Helb, Terf2, Nt5c1b, Nr4a1, Ferd3l, Megf8, Slamf6, Epha4, Ltn1, Cldn1, Gng12, Myadm, Xrcc3, Zbtb33, C14ORF159, Cdc25c, Cd300lf, Il20rb,
Trps1, Gdf5, Tcf4, Os9, Ddx25, Ubxn2b, Ddx19a, Rhcg, Wfs1, Plekhn1, Mkln1, Pkdrej, ZNF729, Tle4, Zfp473, Rxfp1, Trpc5, Triap1, Scnn1a, Arl11, Dsg2, Abca8b, Angpt1, Nr4a2, Slmap,
Arsb, Top2b, Il1f10, Dtymk, Mdp1, Chek1, Nfix, Loxl2, Msh4, Atp10a, Pxdn, Pou5f1, Gpcpd1, Khdrbs2, Msr1, Stard6, E2f8, Cxcr4, Spint1, Dppa2, Pitx3, Prss16, Cpb2, Vipr1, Psd3,
Tnfaip8l3, Gtf2h4, Mpdu1, Plcxd3, KIAA1804, Trmt9b, St3gal1, Slc36a2, Uncx, Cercam, Trpt1, Tex264, Clec12a, Khdrbs3, Klf5, Dtx1, Dus1l, Bmp3, Lhx2, Fbln2, Neurod6, Ier5, Hlf, Npy1r, Parp14,
Bmp4, Trhde, Pitx2, Ppp4r3b, Ca1, Ykt6, Espnl, Pla2g15, Cntn3, Col19a1, Vamp2, Wfdc8, Arhgap26, Cst6, Slc8a1, Slc26a1, Agbl4, Hdac5, Or56a3, Entpd8, Gpr33, Vmo1, Tmc1, Enoph1, Hs6st3,
Slc16a5, Tbc1d7, Terf2ip, Pole, Ccn2, Satb2, Tslp, Tmem44, Fbxl3, Zfp593, Rph3al, Prdx2, Arhgap19, Rab20, Tmem229a, Kif23, Adam17, Ppp1r3b, Gal3st3, Cdk2, Pacs1, Nrk, Ahrr, Cpa6, Grm3,
Grp, Il1rapl2, Rhbdd3, Pop4, Satb1, Nr3c2, Tmem236, FLJ22184, Dsc3, Ube2i, Abcb7, Hsd17b6, Slc27a2, Bnip3l, Man1a, Asap1, Trpv6, Dmac2, Cd44, Snrnp27, Tafa2, Trib2, Pkhd1l1, Gpr161, Crx,
Nr3c1, Pold1, Vezf1, Ctsg, Pwwp3b, Csf3r, Umod, Cox4i2, Thbs4, Podnl1, Spib, Trak2, Ccn1, Sco1, Epha5, Rgs18, Ptger4, Chsy3, Ptprh, Ushbp1, Klk7, Spata19, Adcy8, Gpd2, Prlhr,
Spatc1, Sfrp5, Cip2a, Dcc, Polr2c, Ntsr1, Arg2, Naa20, Tut1, Fn1, Gabra5, Abcb6, Fbxl5, Slc30a7, Pgm2, Adgra3, Nras, Pcdhb4, Tinag, Elf2, Dhrs1, Adck1, Efr3a, Macrod2, Itgb7,
Dkk1, S100g, Prg2, Dnajb8, Ccn3, Npl, Gosr1, Trim59, Dok5, Mov10l1, Mybpc1, Atp12a, Tmem45b, Samd7, Cbln3, Serpinb13, LOC102723545, Bmp8a, Dkk3, Lama3, Pcdhb12, Fyb2, Nrp1, Pth1r, Sinhcaf,
Map3k11, Pctp, Agpat2, Or5ar1, P2ry6, Cpt1c, Wwox, Ptprk, Grm2, Slc25a43, Ccl4, Sfxn3, Gnpda1, Zfp655, Ankle2, Slc1a2, Cdc14a, Zfp64, Pth2r, Tlx1, Plch1, Foxd3, Ell2, Cfap52, Tmem100,
Ap1m2

Down-regulated or lower (300):
Sgpp1, Hexim2, Apeh, Lrrc8c, Dydc2, Bmx, Lancl3, Ythdc1, Derl3, Plcb4, Clec4d, Trex1, Cdkl1, Tbk1, Scg2, Folr2, Rassf6, Ufsp1, C20ORF141, Dclre1b, Rasip1, Phactr4, H1f3, Rab37, C3ORF20,
Pik3r4, Cpsf2, Rbbp6, Notch4, Tcerg1l, Mycbpap, Fam81b, Itgb1, Scn10a, Mmel1, Pappa2, Tmem79, Vpreb3, Zbtb5, Crebzf, Tm9sf4, Prkca, Ube2o, Ttll12, Paqr5, Kpna7, Mesd, Tgif1, Cst8, Rad50,
Ptbp2, C16ORF72, Dtwd2, Mia2, Zfp217, Angel2, Gkap1, Chst7, Ftmt, Nfatc2, Creb3l1, Dhrs13, Col6a6, Zfp462, Drd5, Sardh, Cacna1c, Tgds, Fmnl3, Dscam, Ppp1r3f, Slc35a3, Zbtb25, Dnajc25, Casr,
Cat, C9ORF64, Rassf8, Agrn, Tmem87b, Rpp30, C1ORF234, Upk3b, Tjp3, Pigv, Gabrq, Ctf1, Nanos1, Trip11, Trim39, Iscu, Ccl11, Aspn, Oasl2, B4galnt2, Pkn2, Sigirr, Gpr75, Dguok, Pik3ip1,
Ms4a7, Pde6h, Nfatc1, Vasp, Lipt2, Pym1, C9ORF69, Ppm1n, Psmg2, Casp8ap2, Phf6, Musk, Avil, Ift52, Tapbp, Enpp3, Tmem208, Nrip2, Ndufaf1, Mmp15, Zfp521, Fam170b, Zbtb7b, Rrm2b, Trpm3,
Ppp4r1, Tasp1, Adhfe1, Dlk1, Fcamr, Syt15, Meox2, Ldlr, Tmem67, Ccdc51, Plin3, Ltc4s, Ehd2, Tfap2d, C16ORF52, C16ORF54, Zfand2b, Art3, Ctns, Cdc50b, Atp11c, Pglyrp2, Syt4, Timcc, Adgrf5,
Top3a, Mxd3, Tbx2, Tmco1, Itgam, Ppp4c, Rasa4, Tkt, Plekhm3, Amy2b, Col9a2, Oc90, Etfdh, Ap1ar, Surf4, Prpsap2, Dtd1, Armcx6, Lars2, Fggy, Nol7, Cspp1, Sox5, Fbxl4, Bank1,
Zfp30, Sox15, Slc18a2, Slc25a25, Nat1, Zdhhc22, MGC50722, Det1, Padi2, Mmp7, Mettl21a, Ssbp1, Timm23, Grhl2, Rbpj, Idh2, Lmod2, Srd5a3, Fpgs, Pgrmc2, Enpp4, Pld5, Rlbp1, Zfhx3, Efhc2,
Tll2, Samhd1, Cyb561d2, Pcsk6, Isl1, Tmem209, SLC22A24, Ube2v2, Upk1b, Poldip3, C14ORF166, Mrpl19, Klk6, Slc5a9, Glp1r, C11ORF53, Pdcl3, Ptk6, Plcd1, Eif6, Veph1, Dnmt3b, Gpx2, Arhgap36, Ppy,
Sgpp2, Ostc, Crebl2, Immt, Gstcd, Klhl1, TAS2R16, Ung, Vat1l, Itpkb, Pmel, Tssk4, Tmem59, Zmpste24, Tmc4, Parn, Wdfy4, Spag7, Entpd2, Elof1, C1ORF174, Vps4b, Dennd2c, C16ORF58, Sufu,
Bcl2, Tfpi, Ddx52, Tmem196, Eaf2, Prdm14, Pttg1ip, Golgb1, Ankfn1, Clca2, Mttp, Glyat, Vars1, Tbc1d23, Cldn12, Cdr2, Ano10, C15ORF26, Mab21l2, Abhd4, Klhdc8b, Cyth2, Drd2, Slc25a34, Vat1,
C14ORF119, NAT6, Txndc8, Cep120, Bpnt2, Fam78b, Tbc1d10c, Chordc1, Lrrc27, Or10q1, Mbd4, Hapln2, Tmf1, Chaf1a, Fig4, Lpcat1, C20ORF196, Rtn4ip1, LOC101929469, Gng7, Dnajb4, Baiap3, Nsun4, C14ORF80, Eno4

Gene set: layer 3 of PaS
